Set: melamine
Species: Homo sapiens
Database: Harmonizome dataset CTD Gene-Chemical Interactions
Description: A trimer of cyanamide, with a 1,3,5-triazine skeleton. (Chemical Entities of Biological Interest Ontology, CHEBI_27915)
Link: http://ctdbase.org/detail.go?type=chem&acc=C011907
Set type: chemical
Association: gene-chemical associations by manual literature curation
Measurement: association by literature curation

Genes (16):
- HAVCR1 (hepatitis A virus cellular receptor 1)
- ALB (albumin)
- BAD (BCL2 associated agonist of cell death)
- BCL2L1 (BCL2 like 1)
- CLU (clusterin)
- MAPK1 (mitogen-activated protein kinase 1)
- BAX (BCL2 associated X, apoptosis regulator)
- TGFB1 (transforming growth factor beta 1)
- CASP9 (caspase 9)
- FN1 (fibronectin 1)
- MAPK3 (mitogen-activated protein kinase 3)
- CASP3 (caspase 3)
- NFKBIA (NFKB inhibitor alpha)
- SPP1 (secreted phosphoprotein 1)
- RELA (RELA proto-oncogene, NF-kB subunit)
- BCL2 (BCL2 apoptosis regulator)
